Organism: Danio rerio
Source: Gene Ontology annotations
Aspect: cellular component
Evidence codes: IBA biological aspect of ancestor; ISS sequence or structural similarity

Genes annotated directly (1):
- spx (spexin hormone): located in, ISS (part of pancreatic endocrine cell) PMID:17284679

Genes annotated directly: is active in, IBA (6):
- syt13 (synaptotagmin XIII)
- syt1a (synaptotagmin Ia)
- syt2a (synaptotagmin IIa)
- syt2b (synaptotagmin IIb)
- syt5b (synaptotagmin Vb)
- syt9a (synaptotagmin IXa)

Further genes annotated to more specific terms (2):
npy, penka

GO term: dense core granule
Electron-dense organelle with a granular internal matrix; contains proteins destined to be secreted.
Identifier: GO:0031045
Synonyms: dense core vesicle
Parent terms: is a secretory granule
Child terms with annotated genes: dense core granule lumen (1); neuronal dense core vesicle (2)
